Organism: Mus musculus
Source: RegNetwork

Targets (5):
Tal2, Tal1, Ldb1, Ldb2, Ssbp2

Regulator: Lmo3 (LIM domain only 3)
